Autoimmune Disease, Multisystem, Infantile-Onset, 1
Homo sapiens, Harmonizome dataset DisGeNET Gene-Disease Associations

Link: https://www.disgenet.org/browser/0/1/0/C4014795
Set type: disease
Association: gene-disease associations curated from genetic association studies
Measurement: genetic association by data aggregation from genome-wide association and other genetic association studies

Genes (69):
C1orf141, PLXNC1, FNBP1, PLEKHA1, ELMO1, IL2RA, TNFRSF11B, MB21D2, ANKRD30A, ZMIZ1, FLT3, FAP, CPT1C, ADCY7, VAV3, PSMD5, CRB1, SPATA13, PTPN2, TPO, ERAP2, ATXN2L, NTRK1, NEURL4, IRF5,
ANKRD55, ARID5B, TYK2, ARHGAP31, TG, ADGRL2, BACH2, LRRK2, SUOX, STAT3, ALDH2, IL23R, FUT2, STAT4, CARD9, CD226, UBE2L3, C12orf42, CCDC88B, DAG1, RAB5C, CCN4, RMI2, LURAP1L, UBASH3A,
PTPN22, JAK1, ATG16L1, RASGRP1, SH2B3, SMAD3, TMEM131, LPP, KCNH7, SH2D2A, RAB5B, CAMK4, TNFSF15, NKD1, PUS10, GPR35, C1QTNF6, INS-IGF2, SLC22A5
